Organism: Bos taurus
Source: Gene Ontology annotations
Aspect: biological process
Evidence codes: ISS sequence or structural similarity

Genes annotated directly (1):
- RAPGEF2 (Rap guanine nucleotide exchange factor 2): involved in, ISS

Further genes annotated to more specific terms (5):
A0AAF6YHR7, AQP1, C5H12orf57, NUMB, NUMBL

GO term: ventricular system development
The process whose specific outcome is the progression of the brain ventricular system over time, from its formation to the mature structure. The brain ventricular system consists of four communicating cavities within the brain that are continuous with the central canal of the spinal cord. These cavities include two lateral ventricles, the third ventricle and the fourth ventricle. Cerebrospinal fluid fills the ventricles and is produced by the choroid plexus.
Identifier: GO:0021591
Parent terms: is a system development; is a animal gross anatomical part developmental process; part of brain development
Child terms with annotated genes: lateral ventricle development (4); third ventricle development (1)
